Organism: Bos taurus
Source: Gene Ontology annotations
Aspect: biological process
Evidence codes: IEA electronic annotation; ISS sequence or structural similarity

Genes annotated directly (2):
- ADIPOQ (adiponectin, C1Q and collagen domain containing): involved in, ISS
- ABCA5 (ATP binding cassette subfamily A member 5): involved in, IEA

GO term: negative regulation of macrophage derived foam cell differentiation
Any process that decreases the rate, frequency or extent of macrophage derived foam cell differentiation. Macrophage derived foam cell differentiation is the process in which a macrophage acquires the specialized features of a foam cell. A foam cell is a type of cell containing lipids in small vacuoles and typically seen in atherosclerotic lesions, as well as other conditions.
Identifier: GO:0010745
Parent terms: is a regulation of macrophage derived foam cell differentiation; is a negative regulation of cell differentiation
Regulates: negatively regulates macrophage derived foam cell differentiation
